# ZNF534 (zinc finger protein 534)

Organism: Homo sapiens
Source: ChEA3 tissue library, heart
Content: genes co-expressed with the factor in samples of this tissue

Co-expressed genes (300):
SERPINI1, PDGFD, ATAD1, WDR88, TIGD7, BNIP3, SLC25A36, AMACR, TMEM245, MMUT, MTARC2, RHOQ, FAM8A1, ZNF204P, LANCL1, RP11-724O16.1, NADK2, MBLAC2, CPNE3, FAM162A, RMDN1, PCDHB15, GJA3, RGN, NDFIP1,
RAVER2, GSTA4, NAPEPLD, PKP2, DLAT, LRRN3, ERMP1, IARS2, ZRANB2, MIMS2, ANKMY2, EPM2AIP1, TMEM50B, AK4, PRSS45P, ATP5F1B, AMY2B, BZW2, SCP2, BIVM, RP11-1365D11.1, GOLGA8A, ATP1B1, LIG4, SELENOP,
PPCS, ABITRAM, ZNF449, PAIP1, STRADB, RPL5P30, SLC25A46, HMGN3, CD164, ZFAND6, NFYB, ZSCAN1, PCMTD2, AASDHPPT, MASP1, ZNF211, PLCXD3, PCDHB14, ARLN, NIPSNAP2, BBS2, AUH, ANKRD46, MAP10, PJA2,
TTC14, HNRNPH2, PEX11A, ENTPD5, NNT, ATP6V1G2, POPDC3, ARMCX3, FAM218A, ZNF302, SNAP91, ECI2, OR13E1P, MOAP1, BTBD1, ZNF862, UFL1, RNF139, DLD, MICU2, TSC22D1, RPL39P40, GPI, AK3, GOLGA6L9,
RP11-133N21.7, ZBTB26, C19orf18, FBXO3, DCAF8, GPRASP2, RBL2, MAN1C1, PHF7, OSTCP1, TRPC1, TBX2, ALKBH5, PRDM16, UBQLN2, PCDHB12, IMPA1, GOLGA8S, GOLIM4, COA5, CXorf58, ANXA9, RP11-835E18.4, HSDL2, FASTKD1,
TECRL, TAF7, TSPYL4, PPFIA4, PCDHAC2, RAB5B, EID1, TMEM117, OXR1, ADRA2B, ACADSB, FBH1, AF186192.5, GRK1, ALDOA, CAP2, SMIM13, MITF, TOMM70, HDHD2, SOBP, LBH, EFHC2, STX16-NPEPL1, DNAJB9,
MDH1, ZNF12, VN1R1, GRIA4, MEF2A, RANP4, SEPSECS, PCDHB6, PDK1, MTND5P1, HIGD1A, ABCD3, FAM219B, RP11-56M3.1, RXRG, SLC2A12, PPP2R5A, ARGLU1, SLC30A9, CTAGE7P, LAMTOR3, OXCT1, AMIGO1, AP5M1, TNFRSF13B,
SLC25A27, PDSS2, MFF, ARL14EP, RP11-420K14.1, LDHB, AKAP3, UQCRC2, TKTL1, RRAGB, CS, RP11-677M14.5, TPI1, NME5, ABHD10, PCCA, WNT2, BBS10, NDUFA5, ISOC1, SPHKAP, MOCS2, PANK1, RCOR3, QRSL1,
POF1B, PPP1CB, MBTPS2, WASL, ZMYND11, NDUFB5, ADAM1B, EMC2, RBM24, MT-ND5, B4GAT1, SLC25A40, INSIG2, SLC2A11, RTN4RL1, SMYD1, AC013461.1, MYH6, MAGEF1, CLPX, MRPS35, TMED10, ZNF770, AGGF1, ARL8B,
NEBL, HSF2, HERC3, TRAPPC6B, RP11-480N24.4, EXTL3, ATP5F1A, LYRM2, RP4-816N1.8, TMEM67, ZNF415, STT3B, ZKSCAN8P1, PHF10, NUDT16, VDAC1, BCO2, SLC25A30, FAN1, HSDL1, NKIRAS1, AC006449.1, AC006449.2, SAP30L, TMEM47,
IL17D, LMBRD1, CUL4A, KLHDC2, CLYBL, CAPN7, SNX3, PLN, AL365181.1, RP11-562I5.2, PRDX3, PPTC7, NIPSNAP3A, RP11-110I1.5, PRRT4, RNPC3, GFM2, SORCS1, ZNF658B, THAP10, FBXL17, MAGEE1, TMOD1, TCAIM, FASTKD2,
PFKP, LYRM7, CDH2, CNBP, BTRC, OR2S1P, WDSUB1, CBR4, IDH3A, NAA20, PGK1, HIBADH, NDUFS1, UBE2H, CASD1, DUS4L, HK1, ANKRD16, DDHD2, EGLN1, SKP1, FBXO9, TBX10, CTD-2021K4.1, CHIC1
